microRNA set: establishment of mitotic spindle orientation (GO:0000132)
Species: Mus musculus
Database: miEAA, GO Annotations indirect mature

microRNAs (98):
- mmu-miR-101a-3p
- mmu-miR-101b-3p
- mmu-miR-1187
- mmu-miR-1198-5p
- mmu-miR-1199-5p
- mmu-miR-124-3p
- mmu-miR-129-1-3p
- mmu-miR-129-2-3p
- mmu-miR-129-5p
- mmu-miR-133a-3p
- mmu-miR-136-5p
- mmu-miR-144-3p
- mmu-miR-15a-5p
- mmu-miR-17-5p
- mmu-miR-181a-5p
- mmu-miR-184-3p
- mmu-miR-185-5p
- mmu-miR-1900
- mmu-miR-1943-5p
- mmu-miR-1946a
- mmu-miR-1946b
- mmu-miR-1b-5p
- mmu-miR-200a-3p
- mmu-miR-200b-3p
- mmu-miR-206-3p
- mmu-miR-20a-5p
- mmu-miR-21a-5p
- mmu-miR-223-3p
- mmu-miR-26a-5p
- mmu-miR-291a-3p
- mmu-miR-294-5p
- mmu-miR-295-5p
- mmu-miR-297a-5p
- mmu-miR-297b-3p
- mmu-miR-297b-5p
- mmu-miR-297c-5p
- mmu-miR-298-5p
- mmu-miR-29c-3p
- mmu-miR-301b-3p
- mmu-miR-31-5p
- mmu-miR-329-3p
- mmu-miR-3473a
- mmu-miR-34a-5p
- mmu-miR-34b-5p
- mmu-miR-34c-5p
- mmu-miR-362-3p
- mmu-miR-362-5p
- mmu-miR-363-5p
- mmu-miR-381-3p
- mmu-miR-384-3p
- mmu-miR-425-5p
- mmu-miR-449a-5p
- mmu-miR-449b
- mmu-miR-449c-5p
- mmu-miR-450b-5p
- mmu-miR-466a-3p
- mmu-miR-466a-5p
- mmu-miR-466b-3p
- mmu-miR-466c-3p
- mmu-miR-466d-3p
- mmu-miR-466d-5p
- mmu-miR-466e-3p
- mmu-miR-466e-5p
- mmu-miR-466f-3p
- mmu-miR-466i-3p
- mmu-miR-466i-5p
- mmu-miR-466k
- mmu-miR-466l-5p
- mmu-miR-466m-3p
- mmu-miR-466n-3p
- mmu-miR-466n-5p
- mmu-miR-466o-3p
- mmu-miR-466p-3p
- mmu-miR-466p-5p
- mmu-miR-466q
- mmu-miR-467f
- mmu-miR-467g
- mmu-miR-5101
- mmu-miR-511-3p
- mmu-miR-5123
- mmu-miR-5125
- mmu-miR-539-3p
- mmu-miR-541-5p
- mmu-miR-546
- mmu-miR-667-3p
- mmu-miR-669b-5p
- mmu-miR-669c-3p
- mmu-miR-669f-3p
- mmu-miR-669m-3p
- mmu-miR-686
- mmu-miR-692
- mmu-miR-709
- mmu-miR-758-3p
- mmu-miR-7a-5p
- mmu-miR-7b-5p
- mmu-miR-882
- mmu-miR-883a-5p
- mmu-miR-9-5p
